Organism: Nakaseomyces glabratus CBS 138
Source: Gene Ontology annotations
Aspect: biological process
Evidence codes: IGI genetic interaction

Genes annotated directly (2):
- TRR2 (thioredoxin-disulfide reductase TRR2): acts upstream of or within, IGI with CGD:CAL0126825 PMID:37105080
- TRR1 (thioredoxin-disulfide reductase TRR1): acts upstream of or within, IGI with CGD:CAL0132754 PMID:37105080

Further genes annotated to more specific terms (4):
GSH1 GSH2 PRO2 YCF1

GO term: stress response to metal ion
Any process that results in a change in state or activity of a cell or an organism (in terms of movement, secretion, enzyme production, gene expression, etc.) as a result of a disturbance in organismal or cellular homeostasis caused by a metal ion stimulus.
Identifier: GO:0097501
Synonyms: response to metal ion stress
Parent terms: is a response to stress; is a response to metal ion
Child terms with annotated genes: stress response to cadmium ion (4)
